Organism: Drosophila melanogaster
Source: FlyEnrichr library GO Biological Process GeneRIF Predicted zscore
Set type: genes predicted for the term from their co-expression with genes already linked to it

Genes (45):
- Pvr (PDGF- and VEGF-receptor related)
- pes (peste)
- Sara (Smad anchor for receptor activation)
- Ge-1 (Ge-1)
- Pak3 (Pak3)
- CG42637 (uncharacterized protein)
- babo (baboon)
- Hem (HEM-protein)
- Kdm2 (Lysine demethylase 2)
- Dark (Death-associated APAF1-related killer)
- egr (eiger)
- fog (folded gastrulation)
- ena (enabled)
- pds5 (precocious dissociation of sisters 5)
- eIF4G1 (eukaryotic translation initiation factor 4G1)
- l(2)gd1 (lethal (2) giant discs 1)
- ush (u-shaped)
- Ilp6 (Insulin-like peptide 6)
- kst (karst)
- Swip-1 (Swiprosin-1)
- Vps13 (Vacuolar protein sorting 13)
- subdued (subdued)
- Gyc76C (Guanylyl cyclase at 76C)
- Jra (Jun-related antigen)
- Spn42Da (Serpin 42Da)
- loco (locomotion defects)
- trr (trithorax-related)
- Strica (Ser/Thr-rich caspase)
- Apc (APC-like)
- Dcr-1 (Dicer-1)
- PGRP-LF (Peptidoglycan recognition protein LF)
- Idgf1 (Imaginal disc growth factor 1)
- step (steppke)
- kuz (kuzbanian)
- AGO2 (Argonaute 2)
- stac (staccato)
- mop (myopic)
- dl (dorsal)
- dos (daughter of sevenless)
- Pat1 (Protein interacting with APP tail-1)
- Stat92E (Signal-transducer and activator of transcription protein at 92E)
- Akt (Akt kinase)
- Dp1 (Dodeca-satellite-binding protein 1)
- Prosap (prosap)
- Pi3K92E (Phosphatidylinositol 3-kinase 92E)

Set: regulation of humoral immune response (GO:0002920)
